vascular endothelial growth factor receptor signaling pathway
Macaca mulatta, Gene Ontology annotations

The series of molecular signals initiated by a ligand binding to a vascular endothelial growth factor receptor (VEGFR) on the surface of the target cell, and ending with the regulation of a downstream cellular process, e.g. transcription.

Identifier: GO:0048010
Synonyms: VEGF receptor signaling pathway; VEGF receptor signalling pathway; VEGFR signaling pathway
Parent terms: is a cell surface receptor protein tyrosine kinase signaling pathway
Child terms with annotated genes: vascular endothelial growth factor receptor-1 signaling pathway (1); vascular endothelial growth factor receptor-2 signaling pathway (5); vascular endothelial growth factor receptor-3 signaling pathway (1); positive regulation of endothelial cell chemotaxis by VEGF-activated vascular endothelial growth factor receptor signaling pathway (1)
Aspect: biological process
Evidence codes: IBA biological aspect of ancestor; IEA electronic annotation; ISS sequence or structural similarity

Genes annotated directly (6):
- FLT1 (fms related receptor tyrosine kinase 1): involved in, IEA; IBA
- MAPKAPK2 (MAPK activated protein kinase 2): involved in, IEA; IBA
- NRP1 (neuropilin 1): involved in, IBA; IEA
- SULF1 (sulfatase 1): involved in, ISS; IEA
- VEGFA (vascular endothelial growth factor A): involved in, IEA; IBA
- VEGFC (vascular endothelial growth factor C): involved in, IBA; IEA

Genes annotated directly: involved in, IEA (9):
- BCAR1 (BCAR1 scaffold protein, Cas family member)
- HSPB1 (heat shock protein family B (small) member 1)
- KDR (kinase insert domain receptor)
- MAPK14 (mitogen-activated protein kinase 14)
- MAPKAPK3 (MAPK activated protein kinase 3)
- PRKD1 (protein kinase D1)
- PRKD2 (protein kinase D2)
- PTK2 (protein tyrosine kinase 2)
- PTK2B (protein tyrosine kinase 2 beta)

Genes annotated directly: involved in, IBA (4):
FLT4, VEGFB, PGF, VEGFD

Further genes annotated to more specific terms (3):
- CLEC14A (C-type lectin domain containing 14A)
- DAB2IP (DAB2 interacting protein)
- SLC31A1 (solute carrier family 31 member 1)
